Organism: Homo sapiens
Source: PathWhiz, Enrichment Map gene sets

Genes (30):
AKR1C3, ALOX12, ALOX12B, ALOX15, ALOX15B, ALOX5, CBR1, CYP2B6, CYP2C8, CYP2E1, CYP2J2, CYP2U1, CYP4A11, CYP4F2, CYP4F3, CYP4F8, EPHX2, GGT1, GPX1, LTA4H, LTC4S, PLA2G2A, PLA2G4B, PRXL2B, PTGDS,
PTGES, PTGIS, PTGS1, PTGS2, TBXAS1

Pathway: Indomethacin Action Pathway
Identifier: PW000260
